# membrane (part 2 of 2)

Organism: Homo sapiens
Source: Harmonizome dataset COMPARTMENTS Text-mining Protein Localization Evidence Scores
Set type: cellular component
Association: protein-cellular component associations from automated text-mining of biomedical literature
Measurement: association by text-mining

Double layer of lipid molecules that encloses all cells, and, in eukaryotes, many organelles; may be a single or double lipid bilayer; also includes associated proteins. (Gene Ontology, GO_0016020)

Genes, continued:
HRK SRSF1 CGB5 CGB7 TMX1 GOLGA3 STYK1 RAB5B MAP2K4 PGAP2 PGLYRP1 NDUFA9 PLCB3 FZD6 PIGC CYP2C19 ANO7 BCAN SYCN CCL7 GGCT H3-7 SVIL DNM3 CHST8
TCIRG1 GPD2 COX11 SLC45A2 OS9 CLEC7A UROD CCL8 MATN3 CLPB TBC1D1 NT5C RAB21 ARFIP2 LTK COL6A1 FBLL1 MAP3K5 SIGLEC9 TMPRSS11E LRRC7 NMS CCR4 MYB AP1S1
CXCL13 PARVA DEFA1 PIGF PCSK9 COL1A2 FZD3 CLCNKA RAB23 PRX GNAI2 GNAI3 BEST3 HTR3B NLGN2 ESYT2 PRCC DSPP NCALD CRNN IGHV4-39 PRKAR2B PRDX3 H2BC7 H2BC4
HLA-F HCG4P11 STAB2 CD180 RTN3 PTGES3 GOLGA5 SEMA4A IGLL1 UNC93B1 LMTK2 MUC15 MAN2A1 ARHGEF16 CYP2A6 AHRR DENR GPC4 GUCY2F VAMP7 CASP4 FHIT PANX3 KCNH6 PKP4
MSTO1 SLC10A6 ATG14 SLC25A6 PMEPA1 NAPG EFNB3 LSAMP APOL1 FABP6 RXFP1 ACSS2 SLC6A20 UGT2B11 ASS1 PI4K2A ANLN GATA3 IGBP1 KRT4 NBPF8 IL17A ARHGEF25 NIPA1 RIC3
FLRT3 NFKBIZ JSRP1 NRGN TREML1 PLB1 IGFBP5 ST3GAL1 PTPRCAP SP3 TEX101 SEMA3F TRIP11 RGS10 BLVRB AMD1 DOCK5 IL1RAP MAPK11 GDA STX17 RRM1 SPTBN1 PAQR5 AKT3
MTNR1A SLC35A1 PRKG2 MGAT1 ALS2 PEX6 LANCL2 FCGR3B TIPARP SLC4A10 KCNK13 IL17C GANAB PAX3 STMN2 S100A1 H2BC1 HLA-DQA2 PTPN9 MPI PDE3A GPM6A FAM20C GGH RAPH1
MARCHF8 VAV3 PEX11B COX17 LRRC25 LARGE1 MARCO TMPRSS13 FGF8 PLCB4 SOCS1 B4GALT3 B4GALT2 UBIAD1 TENM4 PAM16 SPTLC2 CYP11A1 SWAP70 SEZ6L2 CYP17A1 CDH6 FERMT2 ASL ALYREF
ATP6V1B1 LDHAL6B MPV17 POLL VEZT NOSTRIN EPHA8 CHMP1A AHCY PDGFD UQCRQ H2BC26 UTS2R H2BC18 H2BC9 H2BC5 TCL1A RNH1 VMP1 UGT3A1 CNGA4 LPCAT2 EPS8 COG2 DST
TNFSF13 PPAN APOD TRAF5 FPR3 UGT2B10 USF2 FKBP9 CERS6 GABRG2 TMOD1 GJC3 CLIC4 HCCS HSF1 EHD4 OTOA PGC CD84 ATG4B PAX6 CAPN1 VPS13A CYTH3 HDAC4
DNER NAAA AASS PCMT1 IRAK3 MYO10 KCNV1 ZNF79 UGDH PHGDH SYNJ2BP ZDHHC2 FARP1 NEU1 CALCB UBA52 KCNJ14 IL5RA FFAR4 ST6GALNAC3 ADD3 DCTN2 RAB12 ST3GAL5 CLDN10
UBL4A NCBP1 PKD1L3 DUOXA1 HCN3 RGMB UBE2G1 CCND3 HNRNPU CNIH2 UBB AMH BAG6 SEMA5A FZD5 SNX18 PNPT1 KIRREL3 SLC25A19 RCAN1 PLA2G7 FLVCR2 DYNC1I2 GADD45G KCNK1
PRCP MICU1 TRAF2 TSC2 GNRH2 ELK3 LAPTM5 FKBP6 MALT1 COL4A3 RTN1 TNR IL6ST PLCL1 PNN RORA LYST AQP12A RAB32 FKBP7 WWP2 GGPS1 ADAMTS13 FKBP3 FCRL1
AGPAT2 METTL13 IRS4 CATSPER2 SEPTIN7 IGSF9 SLC6A8 MGAT4A ARL3 NRG3 OR2AG1 RAB3C ERP29 SNX4 FGFRL1 SLC22A13 SRP19 DAP UBC ATP6V0B CRYAA PTPRG TRNAU1AP SV2B CALN1
SLC6A14 KISS1R SLC15A2 TOMM5 GRK5 TMEM132D ERC1 ROBO4 SELENBP1 RASGRF1 IL9 HAO1 UGT2B28 NDUFA12 PLCE1 CARD16 SLC12A5 CTNNA2 NPM1 GRHL1 PGD LAPTM4A STON2 DIO1 MRAP2
PIP5K1C ACTR2 CORO1A AZGP1 NUBPL HAO2 RAB5C PDCD7 UQCRB DCC SHD ARTN SCARF1 ALDH2 PAEP CERS5 KLK8 AP2S1 TCHH APBA3 VANGL1 AGRP GPSM1 IRGM RGS9
CERS1 LY9 SLC67A1 DEFB1 TAB1 DNAJC1 TREM2 PIGO KLF10 SEMA4C BAG1 PPFIA1 SIM1 USP5 ABCA6 ADGRB1 CYB5B CHSY3 CLRN1 CLEC2D ST8SIA1 SPHK2 PGAM1 TIMD4 SLC17A3
CLN5 G6PC3 CDA BGN PPP1R9B PDE6D CDC16 OTP TEAD2 MARCHF6 NCAN GET4 PLXNA4 ANXA11 SLC7A4 JPH1 GPR17 PLEKHO1 SLC17A1 BNIP3L SLC13A5 COL8A2 DNPH1 GPX2 IGSF1
SLC6A13 OMA1 CCNY LEAP2 NOC2L SHF ICA1 MAP1B GADD45A KLHL2 SERPINB3 TFIP11 SRL SLC29A3 RETN MYEF2 FKBP5 ARFRP1 CHDH PZP STXBP4 RIC8B NUP85 RXFP4 FKBP10
SBF2 SHC2 SLC27A6 AK6 RIPK3 IL10RA CMKLR2 TBC1D10A CCN1 GH2 PLPP6 GABARAPL1 PIEZO1 PACSIN1 RAB34 CALU SNX6 ACAP1 HTR1F STAP2 BCO1 SPAST SS18 SEMA6C PTPRO
PAQR9 ERVFRD-1 SYNGR2 BAMBI HBD SLC26A8 NUP35 OXT DGKG CA10 ANO8 HYLS1 LGALS8 TRIM46 SRY PTBP2 RBP1 WHAMM NISCH SPPL3 MAML1 VASN LRRN1 RAB7A GALR3
TUSC3 CLSTN1 SDS LXN SPPL2C LRRTM1 PIGB COG8 BNIPL TBCE PDE11A AMT SLC75A1 ADGRV1 PTPRU ANXA13 MYH9 CALY OCA2 UGT3A2 GLUD1 TFDP3 RILP COX5B KCNH3
ID2 NUMBL EGR2 KLF4 PLSCR3 HSPE1 NANP FOXN1 NONO WNT11 PDS5B PIP5K1B PORCN TPST1 RAET1E HERC1 DOCK2 ISL1 CRYBB2 GALNT12 FAF2 FTSJ1 YY1 UGT2A3 ROR2
C5AR2 MAP2K3 GOLM1 MDGA1 S100P GPATCH2 NAPEPLD FLRT2 CASD1 SFRP1 PIP5K1A XRCC6 TPCN1 SLC6A11 SPTBN4 KHDRBS1 MLPH PEBP1 NAALADL1 BASP1 ALDH18A1 SHANK2 PTBP1 ENOX1 ERAP1
ACAT1 MAGT1 AMELX CYP27B1 IVD TNFSF14 MNT MAP3K12 ITPA NBEA AAK1 DYNLT1 LGI4 TM9SF3 RAB8B REEP1 CBR3 PLEC RPS27A RASD2 YWHAE ZDHHC9 PON2 FLVCR1 PEAR1
SLC23A2 FNTA TYRL NDUFB6 CLDN2 TFEB VAC14 SLCO5A1 TXNL4B MEGF11 NCF4 SLC6A5 SYNJ2 LRP4 FCHO2 FOXP2 PRDX1 CACNA1C EPHB1 LRRTM4 APCS LCN1 SLC22A7 SLC16A6 WWOX
SLC2A11 FGL2 TRAPPC10 NETO2 TIMM13 DYNLL1 AUP1 KRT10 CLIP1 ABCA12 CTRB2 LUZP6 ATP13A2 RAB37 RAB22A KCNK5 TOX CYSLTR1 VNN2 CD226 TNFRSF6B SLC9A7 UBE3A DOCK3 CELA3B
CTRB1 DDX21 XPNPEP3 TSHB ENOX2 COL11A1 ALG10 COL2A1 PDXP CRB3 MEGF6 RAB11FIP2 DIAPH3 ABL2 TK1 LMBRD1 COQ6 PEX2 ZBTB25 THEM4 ITPR2 SGCZ MARCHF5 SEMA6B KIR2DL4
PMM2 SIGMAR1 GAPVD1 TPRG1L SEH1L C7 MSH2 MESD FCN1 SPAG7 MEGF10 CCL4L1 SIRT2 CSMD1 VPS72 TMPRSS9 YWHAB SCD5 MT2A ASAH1 UGT2A1 NBL1 ABHD4 ETNK2 PIGY
NUCB1 SEC14L2 SRP68 GPR34 ARL2 LGTN LCLAT1 CFHR1 ZDHHC17 GRIN3A USH1C TAS1R1 CAMKK2 HSPA1B SLC39A1 CXCL14 ATF3 MTDH GRIN1 BIK FH GCA AJAP1 CRB2 C1GALT1
ACO1 FBN2 TNFSF12 PSMB4 SNTG1 PNMA1 SH3GLB1 PDE10A SLC30A8 DNAJC14 SLC27A2 SLC24A4 C1GALT1C1 TOM1L1 YAP1 S100A13 CST4 NOVA2 ADGRG6 FCN3 DNASE2 H6PD SERPIND1 AMELY HPCAL1
NDUFA11 ELOVL4 UQCR10 HTR5A AACS SH3BP5 SPART PKD2L2 PLXND1 COQ3 PIGV KIF1A NEB KMO SLC5A3 BMP8B KREMEN2 BTN3A1 PDE1A MAGEE1 CKLF PLEKHA2 PAX8 KCNN1 ATP5IF1
MYCN GRM7 RIN1 FCRLA UGT2B17 SLITRK6 GLI2 GAMT KLK4 TXK FERMT1 KLF11 MARVELD3 PLK4 GNE SNF8 MARS1 FMO3 ACRV1 GRM8 LILRB2 ADGRE1 PPA2 GALNT1 KIF3A
BLM CNR2 CISH CCL4L2 HNRNPC SC5D LMLN HAPLN1 SLC41A1 CALHM1 FBLIM1 MITF ADGRE3 USP9X RNASEL MGAT4B DLL3 ATP6V0C RPE AGL LPCAT1 PGPEP1 EFHD2 NAALAD2 RDH8
GRK4 NTNG2 DHRS9 TMSB4X NFE2 STAB1 LPIN1 BNIP1 SARDH ZBTB16 WHRN SYNPR TNFRSF21 MT1A MRPL58 RAB4B DPP10 CER1 HHAT B3GNT3 RAB17 CHKB CST7 MYF5 GPRC5B
SPON1 CLEC3B CHST3 LRIG3 PITPNM2 NR0B2 DLX2 TCF4 TBX21 GREM2 CHCHD3 B3GALT4 ENPP6 PCLO POMT1 CERS4 IGHV3-9 MADD SLC6A15 GIT2 DGKB CTPS1 CSE1L SLC39A5 SLC30A3
SUMO1 LRRC26 THRSP KIRREL2 RUNX1T1 PPARGC1B TSPAN2 RIMS1 KRT38 LIMK1 NUP50 TRO SLC7A5P2 MOSPD3 CRTAM PDSS2 CLEC4C SLC19A3 PAICS TAAR1 OLIG2 FOSL1 ARHGAP4 NDUFA2 TM4SF4
CHST10 MYH1 AVPR1B ATP10D FOXG1 LMNB2 DGKE NDP OBSCN CLPX EPB42 HEYL GPHRB GPHRA SYPL1 LMBR1L PCNP TUB RNASE7 MT-ATP8 WNT10A LIG3 NDUFAF2 CYP4B1 STRN
DEFB103A UPK3B ST3GAL4 SYT11 ABCC12 CKAP5 UAP1 TPD52 PPP3R2 SYN3 HCFC2 FABP4 EHBP1 MOCS2 FHL2 GNB1 CADM3 AVPR1A PCDH15 LSP1 PITPNC1 AKTIP AOX1 PRKCE CDS2
CARD11 TPCN2 PIP5KL1 SLC25A10 MECOM CSTB NRG4 COX18 MAGI2 CSTA HDAC11 CYGB CORO1C PDHX TICAM1 NLRP2 GBP1 ADAM11 CCL18 HCFC1 ZPBP TFG MYL12A TRIAP1 SLC39A2
CLIP3 DOK7 DGKZ NOTUM TSLP CEACAM3 SKP1 PLAAT4 GCC2 CDH4 BOK CPNE1 DDHD1 CDON ZNF347 PLSCR4 CAMK2A INHA CDKN1C S1PR4 DLX5 ANKRA2 DOK4 PDCD1LG2 NRL
VEGFB SLC22A20P BDH2 UQCRC1 TFF2 NUP160 PLP2 AKAP5 TFPI2 ELMO1 IL18BP MAP4K4 CLTB DYNLRB1 CHMP4C SYNM MTNR1B OAZ1 LYNX1 UNC119 GPR143 EMILIN1 CREB3L2 PEX10 PPCS
TCN1 CTH ABCB10 CCL11 CCDC88A TBX3 PRDM1 ACSL6 GALK1 ANOS1 AP1AR CD300LB MIER1 ADGRL2 INF2 SPTBN2 SLC10A7 MLH1 GATA2 EXT1 RS1 PTPRH BPGM FABP9 PEX5
DPP7 TLR10 MBOAT7 SLC5A12 MUSTN1 MIPEP SCUBE1 NRM ARHGAP26 LRRC4C ASMT ST8SIA4 ADAM7 CYB5R1 KRT86 TMOD4 FUS GDE1 HNF1A PDE4B GNGT2 BCL2A1 SFRP4 RHBDL2 FCRL3
EMG1 MYLK3 H4C3 H4C2 H4C1 H4C5 H4C4 H4C12 H4C11 H4C9 H4C8 ANGPTL6 CHD4 RFTN1 H4C15 H4C14 SLC6A18 H4C6 H4C13 PLA2G4C H4C16 LRRC8A DGUOK ITGAD BRWD1
COXFA4 MARCHF9 HAL PLXNC1 ATP6V1A RARS1 TRMU FIS1 GPR12 PROKR2 PSG9 ZC3H12D TP73 RAB31 ATP2C2 CTDNEP1 HES2 BHMT COCH HYAL1 PKP2 DLAT SEPTIN11 ABCA9 GPR39
PDIA2 TMEM67 SLC37A3 UPF2 P2RY14 SYNRG RP9 EHD3 ULBP3 SNCB GLRX2 SLA DDHD2 COL25A1 PIK3R2 PTPN2 PPARD UPP1 LRRC52 HPS1 REM2 GIMAP5 ARFGAP2 ST3GAL3 CABP1
HDAC2 PRELID1 SEC24A CTSZ SLC9B2 PTCH2 STAMBP SLC6A17 SLCO6A1 AMOT CFAP74 TXNL1 LRIG2 NDST1 SIGIRR ALOX15 CDS1 RHOU SLC10A5 CNTN6 ACSL4 KPNA2 ATG4C ETNK1 DFFB
SH3PXD2B TNPO3 STX12 IGSF5 ELAVL3 PTPRT BEND3 PPIB ARL6 MAF GPR15 GATM VPS18 CUTA HYI CREBBP RCAN2 IL33R RUFY1 GPR68 VNN1 ENDOU UBE2D2 PFAS ZBTB7B
CCN3 GNA12 APBA1 PTK6 GRIK2 CYP4V2 DNMT1 MIF4GD RFK TLE1 PPID RTP1 APMAP ALG3 IGHG1 VPS39 CHRDL2 AGA HDAC6 RAB28 RGS17 NDUFA6 SYBU PGAM2 VCPIP1
HNMT SLC4A7 RPL10AP3 IGH C3orf18 TIMP4 CELSR1 CD274 DENND1A HSP90AB1 SPIB CYP19A1 SMARCB1 PHIP BAIAP2L1 GRB14 ESD MS4A3 VN1R1 ZFYVE16 LGALS13 GAB1 TCF12 ZFPM1 SFN
PRCD SLC2A10 ERBIN A2M BPHL IRAG1 ADORA2B GPRC5A MIR21 GLO1 SYNPO TNFRSF10C CSMD3 CACNA1E SERPINB2 NPY1R LPAR4 ANKRD27 RELB HNRNPDL MDGA2 P2RY11 PPAN-P2RY11 HSPB8 TBC1D20
GNL1 HSD17B8 TULP1 CLDN14 BLVRA NBR1 P2RX5 IMMP2L TNMD SLC43A2 ADGRB2 CPB2 TMEM70 WNT3 DACT1 CALML3 FCAR NOCT MYO5C DGCR2 NSMAF TPTE PDCD6IP MOB4 FEN1
DEFB103B MTX2 NCKAP1 SH3GL1 HLA-DPA1 FRRS1 SRP72 KLF1 TEF LMO7 GDPD4 COL1A1 BIRC6 IPO13 HAT1 VSNL1 COX15 RUNX3 ARFGEF2 ZDHHC3 BHLHE22 IGF2-AS PLPP5 HOOK1 SMURF2
OGG1 CLTA CLC LDLRAP1 SCYL1 PAQR6 ITPKB RNF139 NUMA1 FBXW7 MAPKAPK2 AMIGO2 CABP7 BAG4 GNPTAB COQ4 PRKDC GUCY1A2 ELP2 ATP5F1B PTBP3 NCK2 KLRC4 SLC25A4 NID2
ZNF185 FBXO8 STAC MMRN1 PBK ATP6V0A4 CNNM2 BPIFA1 NDUFAF4 PXDN FTO PDIA6 SNORA29 SPRY2 GHITM TMED2 PSAT1 THBS2 ATP11C SEPTIN2 SELENOK KCNU1 RPL10A CHST11 SIT1
PEPD ERMAP PITX1 SLC22A16 SERINC5 IL32 GPR79P UBAP1 SCN9A PHF1 HEXB TMPRSS5 FCHO1 RCC1 GALNT8 BMP5 NINJ1 IRAK2 NDUFA10 CDH16 RBBP9 EPHA7 SUPT20H ACADVL FZD9
SEC24D SOX10 SEC11A MX2 PDZD11 SULT2B1 JUND ADAMTS1 SLC13A4 LRRC38 FAM168A IFI30 IDH3B ADAMTS2 AGTRAP CYB561 SCGB2A1 B3GNT1 CHST14 PAPPA ARL5B ELOVL6 MSMO1 CYB5R2 B4GALT7
VPS8 SDF2 TNFRSF4 NECTIN4 MLXIPL NUPR1 GRN DAXX ALG10B CDC50B LGALS2 AP3B1 GPR37L1 FUT8 GPC5 SLC52A3 INVS VIPR2 VAMP5 ADGRG1 ALDH5A1 ZC3HC1 RAB3IL1 YBX1 SIRT6
TBX19 TGFBR3 SOCS5 ABCC13 CEACAM7 KIF16B ITM2A SEC23A PHLPP1 SOD3 ARV1 UBA1 ETV4 PLXNB3 SPINK1 PARD3 CD109 MINK1 ZDHHC8 SFRP2 GFRA1 ELL ADM2 TMEM114 LRRC55
RBM12 MRC2 ALOX5AP CERS2 PHOSPHO2 CCDC62 VPS52 KEAP1 SLC33A1 DNMT3B POMP PRKD2 LGR6 SUSD2 PPM1B SLC25A31 EEF1A1P6 LRRC15 SH2B3 ALG5 MSR1 KCNN2 NEGR1 ACBD3 ARFIP1
SFTPA1 PCSK1 NUP50P1 NCLN HNRNPK STEAP2 DSG4 KHDRBS3 MMP19 VARS1 HNRNPA1 RNF123 FFAR2 CPNE6 PPP1R16B SPRED1 RNF13 DCX MEN1 NHS TNPO1 PSD3 SEMA6D PDGFC CYP27A1
MTMR3 VHL TFDP2 GJB5 SRSF2 MYOC CAPN5 ADAM20 RTKN RANGRF EIF4E C4B ST13 DPYSL2 KCNJ13 SLC2A13 ABCE1 SEC24C PRSS36 KCNMB1 EDEM1 HLA-DQB1 POMT2 YBX3 APBA2
OSMR PGAP1 AMHR2 PCCA ELOVL5 SEPTIN4 RASGRP2 POU6F2 CNN1 CLGN WWP1 MGAT2 VPS26B GNRHR2 WLS CD300E TMEM127 FLI1 ATXN3 FCAMR ENSA RB1CC1 UNC5C CHRM4 CYP46A1
STX10 HGSNAT NCOA7 MRAS USH1G PRRG2 RASAL1 TMEM47 DLST TTYH2 PTCRA PLEKHA3 GDAP1L1 EIF2AK4 IMPG2 DOK3 USP8 MPZL1 AK3 CLPTM1 RAB33B BBOX1 MAML2 DNAJB9 NOSIP
SLA2 ADAR SNX33 HSD17B10 ISG15 IL1R2 ADAM21 PLXDC2 BDP1 S100A14 PPBPP1 KAT2B CASP5 MT3 ZEB1 EVC POU2AF1 RAB15 KRT12 AP1B1 C11orf58 CDC50A TNIK PRKCSH WWC1
ROMO1 SNX31 ABCB5 MAP4K1 ULBP2 INSRR KRT83 PIK3C2B ST8SIA6 IL17RA NDUFS6 SRCIN1 ARR3 GPR139 CSGALNACT1 MORF4 DRD1 CCNE1 LOXHD1 CXXC5 POLI NECAP1 FMOD NCKIPSD DVL3
SPSB1 PLAAT5 JAM2 NALF2 ST20 WNT7A GPD1L YIPF5 PRSS58 ACAP2 ATF2 RAET1G NYX HCRTR1 DARS1 SCIN CLEC2A TRHDE GABARAPL2 HSPA2 SHC3 ARAP1 TAP2 KIF3B ADGRA3
BRAP SERPINF1 MED4 PRKCD CACNG2 PROX1 EPB41L4A NDUFAF6 PDZD2 IL16 ITM2C NEURL1 PTDSS2 PDE6A CADPS TP53BP2 UNC80 APBB2 POLR3GL TPMT CACNG4 BCL3 JAML HYCC1 PLCH2
INSC SPTLC1 UCHL3 GCC1 MEF2C SIRT4 DYNC1H1 BNIP2 BBC3 ARAP3 MECP2 KRT37 KRT36 ARHGAP23 ARHGAP20 ARHGAP25 ARHGAP12 ARHGAP19 CORO7 ARFGAP3 ARHGAP22 ARHGAP6 ARHGAP9 SRGAP1 AP1G1
GMIP CHN1 ARHGAP27 ST8SIA5 SRGAP3 ARHGAP21 ARHGAP15 COPG2 ARHGAP24 ARHGAP17 IGLV1-50 COPZ2 ARHGAP5 AP3B2 COPZ1 BATF2 MIDN PIK3R1 SYNE3 STPG1 MAFG AGAP1 ARHGAP10 PEX13 SLC35F1
TM7SF2 NAV2 TBC1D14 STARD8 CHN2 SCG3 SPACA1 RRAGC SSR2 PXMP4 KIF13A SEC31B ARCN1 SYTL1 TOMM22 PRDM11 DNAJB14 RBKS DNAJB12 NFU1 LAMTOR4 RHOT1 NCDN PI4KA SFXN1
ACOT12 RACGAP1 TRAM1 MTX1 ZNRF2 PGAM5 VPS41 UTY GAB3 STARD3 ZNRF1 MTBP MOCOS NVL SPMAP2 SPCS3 RNF5 MIA2 PLA2G4D IMMP1L BRI3BP AKAP8L PLEKHF1 STARD4 CISD2
SVIP KRT32 AZIN1 KRT35 WIPI2 TTC19 ACBD5 USP30 CAPN8 TBC1D10B CPT1C GMPR ELOVL1 SSR1 SCYL2 IRAG2 MPV17L TMEM190 MAN1C1 SLC25A14 LAMTOR2 ATP6V0E1 TMEM109 SDHAF1 SLC25A37
KPNA4 SPACA4 DNAJC11 CACNB4 ANKLE1 TEX2 VPS16 ABCB8 AIP NPDC1 PGS1 SLC25A23 TMEM192 SLC48A1 LAMTOR3 MTARC1 LAMTOR5 NADK PEX12 COX6C KRTCAP2 PSMD8 DHX36 MRPL47 ZG16B
MAP1LC3C ALG14 HYAL4 ATG4A TEKT3 TOMM70 HOXC6 SCCPDH SLC25A24 GPAT2 TOR1AIP1 CAVIN3 PLS3 VPS33B PDE4C ODAPH MTCH1 ZPBP2 SPCS1 SEC16A PUS3 SEC16B SRP9P1 SRP9 MAFF
STK16 SLC25A22 MXD3 LAMTOR1 HOOK3 SMPX BOLA3 WDR36 DNAJA2 SRPX MTARC2 CYC1 DUSP18 SLC25A11 GCM2 PPP2R5E MCU QTRT2 PDZD8 TMEM126A C4BPA SLC25A25 APOOL SLC30A10 MAN2A2
PCSK2 ATP1B4 PIF1 DPM3 ADGRL4 COPG1 SCAMP3 SPINK2 STARD6 COQ7 GALNT3 TBC1D5 NDUFA8 PGM2L1 CDK20 SIDT2 LYRM7 IGF2BP2 GOLGA2 ANKLE2 RAB20 AARS2 DNAJC15 CTSH SLC7A14
SERINC1 RAB26 MAP1LC3A STARD3NL TOMM34 SERINC2 MFSD8 COTL1 GLMP TEKT1 SSX2IP ATP5PB SKIC2 NUP37 DCAF12 COX20 RBBP7 HELB TXNDC17 SERP1 DHRS7C FGF20 CHRDL1 KLC2 WDR72
RPS18P12 DPY19L3 SIAH3 VPS37A TRAM2 SPRY4 VPS37C RPS18 CDK13 MPG DRAP1 ANKS3 DERL3 DDX56 ERI1 PEX5L TOMM40L ATP6V1G1 ZFYVE26 HERPUD1 MIA3 KRT75 NFYB MLXIP ALG13
SLC25A41 KDSR RCN2 BOLL SYS1 DOK2 GLDC RAB6B RCN3 TP53INP2 PLEKHG4 LCE3C KRT31 TPPP PDCL3 UNC50 LCE3B SNX16 MREG SMR3B RPL23 STAM2 SLC25A47 MYO18A THBS3
RNF185 FAM220A FYCO1 ARMCX3 STYX VPS37B SRP14 MAN2B1 HTR6 C1QTNF6 ERP27 YARS2 GCLM ANKS6 ZFPL1 TOR1A PRKRA OPCML RRAGB PRPS2 TXNDC12 EGLN2 SYN2 RMND1 SLC25A42
ABCD4 APOO TIMM17B CYP24A1 ARFGAP1 SIX2 CFAP410 COG7 SEC31A TTC4 DOK5 ACOX1 PRPS1 ERO1A DET1 PRUNE2 UHMK1 RARS2 UPF3B SLC25A40 SRA1 SLC25A21 SLC35A3 MICOS10 SPRR1B
CAPN7 PRSS30P TENT4A SLC25A15 OCIAD1 NOL9 SLC30A2 OSGEPL1 DNAJC24 DCDC1 DBNL PUS1 GNL2 GOT1L1 COX7A1 SCEL LONP2 COA7 ERLEC1 LARS2 NSG1 SPRR3 CABP5 NFYA MITD1
COX6B2 SLC25A43 COG3 DNAJB6 GALNT2 PHF20 TGM3 NET1 TMEM106B YBX2 KAZN CEP55 STARD7 EGOT AP1G2 LHPP AGK WDR83 NT5C3A CAVIN4 SGSM3 CHMP7 TPK1 RNF170 EDF1
RD3 JAKMIP3 ADTRP CHCHD6 DYNLT4 CCDC34 DFFA RNF19B NDC1 KLC3 MST1R SLC15A3 SSBP1 CCDC33 FRYL BMF REEP2 EDEM2 HACD2 HACL1 DNAJC7 SNAP29 C19orf12 SAR1B SCARA3
FSD1 CDC42EP4 LRPPRC FBXW10 ERGIC2 POFUT3 TRIM27 GBF1 ABHD12B SLC38A4 MTMR14 ZNRF4 NR5A1 AGXT GSAP BBS1 YOD1 GPR137B HRNR NAGK TRIM32 MAFB PRR14 DDX1 PTPN23
POFUT4 LAMP5 TMEM18 SLC27A5 GATB LCE3A ITSN2 SUN5 TMEM43 CCZ1B CCZ1 SPC25 INPP5J CYP2W1 KLHL12 PLEKHM2 RPS13 RPL28 ATL3 ZMYM5 BBS9 NGLY1 TECPR1 TNNT3 SPRR4
VIPAS39 STAC3 ERMARD RNF180 ATG101 RNF19A SLC28A3 REEP6 PEX7 ZNF346 MLST8 GLIPR2 NRBF2 NDFIP1 CYB561A3 NDUFB8 BBS5 TMEM38A SLC35G1 RRAGD SYT6 MPDU1 DMKN ATG4D BAG3
WASHC2C REG1A ANKRD13C TRMT1 RP2 ACBD6 SLC25A33 HSD3B2 BCAP29 SLC6A16 FPGT OPA3 STT3B UBXN8 VPS33A RABGGTB IFT20 SLC6A9 SPRR1A ZDHHC19 GAPT ASTE1 FLG2 EMC7 LRRFIP2
CEP290 MYOT UFSP2 ACSL3 RAB33A PSMG1 TRAPPC9 KYAT1 EIF5A ACAA1 CNFN PSMC3 BBS12 LPIN3 ENO3 ARL6IP4 ERH DNAH9 BAAT PECR PSMA1 GOLPH3L RAB11FIP4 JTB TSPAN17
SZRD1 TMUB1 LCE2B LCE1F CTU1 ATG9A PGAP6 TOM1L2 IFT52 ATG16L2 TMT1A TNIP1 SLC6A12 REG3A DNAJC10 SFXN4 MCUR1 TRAPPC2 TFDP1 ULK2 COX4I2 AFTPH HUWE1 SPRR2A AP1S2
ARHGEF19 TRAK1 KRT84 USP16 WAC ADH1A RDH14 COA6 ATP4B FASTKD3 ATF6B GRINA ILDR2 NDUFAF5 SFXN3 FASTKD1 B9D1 UNC119B PURG ARL13B EXT2 TRAPPC3 LHB FUNDC1 ATG2A
RPTN RPTOR COX8C REEP4 PIGW FAM162A TGM5 BBS7 TCTN1 PHTF1 TSPAN14 INTS1 KCNT1 INMT RPS6KB2 PLEKHF2 DPY19L2 TCTA TBC1D17 TBC1D32 SSR4 RTN4IP1 SUGP1 COA5 APC2
RUBCN TMEM65 MACO1 KIF25 CEACAM4 PLEKHB2 TMEM231 BCL2L2 FGD4 MND1 LCE5A GRHL3 ATG2B VCY VCY1B TMX4 TACC3 DDT QTRT1 AP4B1 MACF1 CC2D2A NEDD9 UQCR11 CTDSPL
TIMM23B ASAP3 MRPS22 NSDHL CHCHD10 IDUA MRPL53 SLC25A13 RBM41 IMPACT ARL6IP5 PYM1 CLEC16A AUH TIMMDC1 VRK2 DNAJC12 MAP9 CPS1 RILPL1 TMEM14C IER3IP1 UBR1 KCNG1 IGF2BP3
DNAH3 KLHL21 CLP1 TAF1B ASPG TPP1 TCTN2 PPP1R8 CBX5 TK2 MGARP LETMD1 COX16 LY86 CBR1 FEM1B FOXRED1 ARL6IP1 FER1L5 ADCK2 MEI1 BLID ANXA10 ZNF675 FASTKD2
TSPAN10 COQ8B AKAP8 ARFGEF1 ZBTB17 YIF1A SPRR2B PIGK CDK5R1 COX6A1 ASPNAT TBC1D15 MLLT10 ZNF197 PURB RGS22 NADK2 BICD2 SHMT2 TSPAN15 COA3 LCE3D TPSB2 CIDEC PPP2R2B
CABS1 CAND1 GRXCR1 STRADB S100A5 MTHFD2L UGGT1 NDUFB1 LHFPL6 ORM2 KLK5 BCL2L10 RPS2 UQCC3 SNX10 BBS10 TXNRD1 PLEKHA1 ATAD3B NEUROG1 RABEP2 WEE1 PLCZ1 DENND5A TRAPPC8
ESRRA NDN RPL19 PPM1L CD300LG TAPBPL PRSS50 C6orf15 EXO1 MCHR2 RILPL2 GOLGB1 ITPKC GTPBP6 USP10 REV1 SERPINB4 DSE PFKFB3 ZDHHC21 HSPBP1 OSBPL3 ATP6V1D SNPH CASP14
ILF2 MMP20 KIF5C ZNF787 TMEM79 ATCAY AP3D1 ATAD3C DMRT1 RMDN3 BCO2 DYNC2I2 STIP1 SCOC BROX TMEM53 AP2A1 HTR7 STK38L IGLL5 DCHS1 OSTM1 PDK2 COG5 KIFC1
LYRM1 CHERP HIGD1A HDAC3 TP53AIP1 TMEM216 TPP2 MAP4K3 ACAA2 SLC25A12 COX19 APLF WDR20 CELA2A CHEK1 PSIP1 CC2D1B MTFR1 PPIC TSPAN9 BBS4 HSPA1L NDUFS5 OXA1L DYM
RDH13 AGPAT1 NAGLU LIME1 AP5Z1 ANXA9 SSH1 NDUFB10 SHOC2 WASHC5 TRIM5 TROAP WSB1 OLFML3 KRT16 KRT13 COG1 ANKFY1 EDEM3 TNFAIP3 DNLZ RNF114 NUP205 EDDM3B DPM2
EVC2 EPN3 NACA C11orf24 KRTDAP B3GNT8 IFI27 SNORD84 CEP131 GRK6 PIGS ARL13A AIFM2 AHNAK2 AP4S1 GMPPB KLK15 TMEM225 REPS2 NFE2L3 KAAG1 HYDIN PTRH2 NDUFAF3 AKAP7
ZNF23 YARS1 BRSK2 SACK1H ARPC2 ARRDC4 FGD6 ADGRA2 ABCB7 CNEP1R1 FOSL2 CES1P1 SLC35D1 SUCLA2 WBP1L IFT140 RPL3 FLCN CCDC83 SMAP2 AMBRA1 DOLPP1 S100A7 SPINK5 CYP2U1
ATP5MC3 HIBCH SLC25A30 RAB24 TMEM140 CDH10 APPL2 SLC66A1 IFT46 RIT2 CC2D1A MANEAL YWHAZ FZR1 BAIAP2L2 RNF126 FBXO44 AGTR2 TSPO2 NEURL2 NPHP3 IL23R TMEM50B PXT1 PSD4
AURKAIP1 RHBDD2 QSOX2 PARVB S100A3 KRT17 ARRDC1 AP3S1 RNF6 RAB11FIP5 FILIP1 TAAR6 ATG10 RAB11FIP3 CHCHD5 TMEM214 GPR19 ATG13 TCHP ALS2CL TTC8 KLHL3 NKD2 YDJC IGKV3-20
CHST1 EQTN SNX12 SYNPO2 RPL18 SPTLC3 KRT72 BRD8 SNX30 ZBTB48 SFTA2 YIPF6 PEG3 CARS2 TTC1 VPS13B CEP164 RPGRIP1 MIR217 MINDY3 ZNF189 DPF2 DNAJC3 MYADM DDIT4
ATP6V1E1 IL12RB2 APOBEC3A AP4M1 MUC20 MKS1 IFT172 PRTG ADAT2 VAX1 LEFTY1 PPP1R1A GOLGA7 PSKH1 CPLX3 RTN4RL1 SRPK2 HOXB13 ZBTB3 OIT3 B3GALNT2 MTRR COG6 FTCD LRRN3
CSHL1 TMEM134 CLTCL1 NDFIP2 TBX10 RNF216 SLC35D2 MCC GBP3 EPN2 PSMA2 CTBP1 SHC4 B3GNT7 MIOS AAGAB ZFAND5 DDX39B TBX22 CMTM7 ZNF699 POGK DCTN4 CDIP1 RTN4RL2
SP100 TRIM14 RERE SELENON CYP26B1 RHPN2 USP1 CLMN SNRPA STYXL2 FHIP1B MCM3 BICC1 RUSC2 FGF17 CCAR1 NAT10 NECAP2 TPSAB1 CDC42BPB PRSS27 NKD1 BNC1 SIPA1 HACE1
OIP5 SNX21 MTMR4 FHOD1 COIL EIF4A3 HIVEP1 RGPD5 RGPD6 PRSS22 GRIK3 OFD1 PSG1 AP4E1 MYOZ1 TESMIN WASF1 DUSP29 CST6 INPP4B MGRN1 FGF13 RRP1B PPM1A LEFTY2
RGPD1 SIX5 OR6C3 ZNF706 DDX5 COL14A1 CLVS1 POMK INSM1 SLC22A24 HTN1 DTNBP1 FUZ MTMR12 DNAJC13 BLOC1S2 POPDC3 CST11 GMDS DNAI1 UBASH3A SYNGR3 OCIAD2 EFEMP2 LRRC10
MBNL1 ZXDC PLD4 PXK HERC3 CAMTA1 LYPD6 SMPD4 EBNA1BP2 SNX15 UGGT2 CKAP2 DCLRE1C CUTC FAT4 SNX8 PLA2G15 UBP1 AGAP3 CBR4 OR10K1 DYNC2H1 NAV3 TMF1 STON1
GYS2 TRA2B MAPKAPK5 HIF3A TSPAN33 EFTUD2 CDC14A RPS6KA1 AP2A2 KRT79 OSBPL10 ME1 GLIPR1L1 ALX3 DMAC2L MKNK1 CMAHP PPFIA3 AKR1C2 DEFB106B CLIC5 NUP188 FIGN PGM5 MAP1A
SNCG KPNB1 SULF1 TCEA2 RNF115 RPS19 MAPKAP1 RBP5 POPDC2 YTHDC1 RUNDC3A AVIL ARHGAP32 NFIC GLP2R FAH TRAIP ASPM POU4F1 FOXH1 ZNF384 IFNGR2 NFIX MIB2 YEATS4
ATP6V1B2 RIMS3 DYRK3 DSC1 ZIC2 GNAL PAK4 SYNGR1 RPL22 ASB1 CRISP1 UBE2W FOXI1 LMBR1 SNCA ANGPTL7 CTSV FOSB PES1 PIAS2 CDO1 LCN8 WNK3 XPO5 RNF11
MTHFD1 CFHR2 GSTM4 SRSF9 UPF1 PGP RPGR CAPN10 GPC2 ELK1 STAG2 KDELR2 RTN2 SH2B1 CHIA MCOLN3 MCOLN2 PATZ1 FRS3 TRIM10 MCTS1 FNDC1 RGS18 MRM2 UBQLN1
ARC TRIM26 MS4A2 PKIA SMPDL3B DENND3 ACTR3 LZTS1 SELENOH SMCP SESTD1 PTTG1IP APPBP2 PRKCH SLC25A32 NDUFB7 ARL8B DPYSL5 PCNT MTA1 IL21 SECTM1 TRIM15 TUBA4A GJC2
ME3 STAG3 SRPRB KATNA1 IFT88 STATH PRR4 SGIP1 TCAP COL12A1 C1orf167 MAP3K4 CIDEB MCL1 ALKBH7 GPR107 GNG2 NFAM1 SMAGP IGLV3-10 CHCHD7 ZXDA F8A1 ENPP7 F8A2
DNASE2B ALPK1 PDE6G CAMK4 MKX GPR83 HPS4 KRT24 DNAJC16 CPEB1 CDC42SE1 INPP5E IQSEC1 GPSM3 PLEKHG2 PRAC1 RRM2 ARID3C KCTD12 SRPK1 UBA3 SLC52A1 SEMG1 DRC4 PRPF40B
VGF MYLIP DENND1C SIAE SH3KBP1 MEAF6 CATSPER4 GPM6B PEA15 HPS6 FBXO32 UACA TBX15 CES4A PCSK4 SYCP3 LGALS7B WIPF2 PIAS3 BICD1 FGFBP1 SYTL5 HOXA5 CACTIN CCT4
IL21R BRI3 SLC49A4 ARL4D SUMO3 FOXL2 SH2B2 SLC35F6 ESPN MOBP LRP10 HEBP2 SPIRE2 FOXQ1 PDCL2 ATP5MC2 TRAP1 AADACL3 ATP5MC1 TRIM25 ZNF274 RNF111 PIK3R6 BYSL CORO2A
CHRNA7 MAPRE1 KLK6 THYN1 HOOK2 PRKCQ SERAC1 MAP4K2 HSPB1 SFMBT1 ISM1 MTRFR NLRP5 PER3 STBD1 CAPZB SOST ZNF354B UCN2 SUMO2 ASIC5 ODAM PRMT8 SPA17 EXOC4
GPR88 KIFC3 CATSPER3 SH3BP4 ZBTB10 MPC2 MPC1 SLC25A44 SLC25A45 SLC25A46 PNKD SAMD11 ITGB5 GYS1 ABCA5 BTN1A1 PTP4A1 GLMN ISG20 SCARA5 PMM1 ST18 HOXC9 UBE2F OR4F29
CSAD GPRIN1 RAB38 MYPOP SPG11 TMEM14A PTPN21 SLC47A2 TRIM24 XKR8 MYCBP CIRSR BCLAF1 LAMA4 MYOM2 ME2 SLC25A28 MIR31 ARPC3 ATP5MJ CMC1 NTPCR DPH3 HMX1 CBLN4
MGMT TEC ZNF205 GZMH DDB2 PLA1A MIR214 PRKACB STARD5 SSB SPIN3 ATF7IP MIR210 NUAK2 ARHGAP29 MOAP1 OSBPL8 COQ8A UBXN6 MRTFA BAG2 MRPS12 HACD3 HINT2 MYL1
RNF135 KDM3A LIAS IGF2BP1 UMPS ERAL1 KPTN NACA3P C20orf144 ADAD1 CPOX CNTN4 MALL CACNA2D1 GSX1 MMD2 SNRPA1 CYP11B1
